Organism: Homo sapiens
Source: Harmonizome dataset Pathway Commons Protein-Protein Interactions
Set type: interacting protein
Association: protein-protein associations from low-throughput or high-throughput protein-protein interaction data
Measurement: association by data aggregation

Genes (4):
- HLA-E (major histocompatibility complex, class I, E)
- KLRD1 (killer cell lectin like receptor D1)
- PTPN11 (protein tyrosine phosphatase non-receptor type 11)
- PTPN6 (protein tyrosine phosphatase non-receptor type 6)

Set: KLRC1
killer cell lectin-like receptor subfamily C, member 1. Natural killer (NK) cells are lymphocytes that can mediate lysis of certain tumor cells and virus-infected cells without previous activation. They can also regulate specific humoral and cell-mediated immunity. The protein encoded by this gene belongs to the killer cell lectin-like receptor family, also called NKG2 family, which is a group of transmembrane proteins preferentially expressed in NK cells. This family of proteins is characterized by the type II membrane orientation and the presence of a C-type lectin domain. This protein forms a complex with another family member, KLRD1/CD94, and has been implicated in the recognition of the MHC class I HLA-E molecules in NK cells. The genes of NKG2 family members form a killer cell lectin-like receptor gene cluster on chromosome 12. Multiple alternatively spliced transcript variants encoding distinct isoforms have been observed. [provided by RefSeq, Jan 2015] (NCBI Entrez Gene Database, 3821)
Link: http://www.ncbi.nlm.nih.gov/gene/3821
